Organism: Homo sapiens
Source: Enrichr library Rare Diseases AutoRIF Gene Lists
Set type: genes associated with a disease
Resource: https://amp.pharm.mssm.edu/geneshot/

Genes (124):
- ABR (ABR activator of RhoGEF and GTPase)
- ACAT1 (acetyl-CoA acetyltransferase 1)
- ACE (angiotensin I converting enzyme)
- ADA (adenosine deaminase)
- ADAR (adenosine deaminase RNA specific)
- AGA (aspartylglucosaminidase)
- APOB (apolipoprotein B)
- APOE (apolipoprotein E)
- APP (amyloid beta precursor protein)
- ASAH1 (N-acylsphingosine amidohydrolase 1)
- ATP13A2 (ATPase cation transporting 13A2)
- BAX (BCL2 associated X, apoptosis regulator)
- BCR (BCR activator of RhoGEF and GTPase)
- BDNF (brain derived neurotrophic factor)
- BECN1 (beclin 1)
- BORA (BORA aurora kinase A activator)
- BRCA1 (BRCA1 DNA repair associated)
- BRCA2 (BRCA2 DNA repair associated)
- C2 (complement C2)
- C3 (complement C3)
- C5 (complement C5)
- C6 (complement C6)
- CA2 (carbonic anhydrase 2)
- CASP3 (caspase 3)
- CCL18 (C-C motif chemokine ligand 18)
- CCL2 (C-C motif chemokine ligand 2)
- CCL3 (C-C motif chemokine ligand 3)
- CCL4 (C-C motif chemokine ligand 4)
- CCL5 (C-C motif chemokine ligand 5)
- CCS (copper chaperone for superoxide dismutase)
- CD14 (CD14 molecule)
- CD163 (CD163 molecule)
- CD19 (CD19 molecule)
- CD1D (CD1d molecule)
- CD24 (CD24 molecule)
- CD34 (CD34 molecule)
- CD36 (CD36 molecule (CD36 blood group))
- CD4 (CD4 molecule)
- CD40 (CD40 molecule)
- CD68 (CD68 molecule)
- CFTR (CF transmembrane conductance regulator)
- CHIA (chitinase acidic)
- CHIT1 (chitinase 1)
- COIL (coilin)
- CRP (C-reactive protein)
- CTNS (cystinosin, lysosomal cystine transporter)
- CTSD (cathepsin D)
- CXCL8 (C-X-C motif chemokine ligand 8)
- CYP2D6 (cytochrome P450 family 2 subfamily D member 6 (gene/pseudogene))
- DHFR (dihydrofolate reductase)
- EPM2A (EPM2A glucan phosphatase, laforin)
- FOS (Fos proto-oncogene, AP-1 transcription factor subunit)
- FOXP3 (forkhead box P3)
- G6PD (glucose-6-phosphate dehydrogenase)
- GAA (alpha glucosidase)
- GAL (galanin and GMAP prepropeptide)
- GALC (galactosylceramidase)
- GBA1 (glucosylceramidase beta 1)
- GBA2 (glucosylceramidase beta 2)
- GBA3 (glucosylceramidase beta 3 (gene/pseudogene))
- GH1 (growth hormone 1)
- GLA (galactosidase alpha)
- GPNMB (glycoprotein nmb)
- GRN (granulin precursor)
- HAMP (hepcidin antimicrobial peptide)
- HEXA (hexosaminidase subunit alpha)
- HEXB (hexosaminidase subunit beta)
- HFE (homeostatic iron regulator)
- HLA-A (major histocompatibility complex, class I, A)
- HP (haptoglobin)
- IL10 (interleukin 10)
- IL17A (interleukin 17A)
- IL1RN (interleukin 1 receptor antagonist)
- IL6 (interleukin 6)
- INS (insulin)
- ITCH (itchy E3 ubiquitin protein ligase)
- JAK2 (Janus kinase 2)
- KIT (KIT proto-oncogene, receptor tyrosine kinase)
- KY (kyphoscoliosis peptidase)
- LAMP1 (lysosome associated membrane protein 1)
- LRRK2 (leucine rich repeat kinase 2)
- M6PR (mannose-6-phosphate receptor, cation dependent)
- MAL (mal, T cell differentiation protein (MAL blood group))
- MIP (major intrinsic protein of lens fiber)
- MOS (MOS proto-oncogene, serine/threonine kinase)
- MSC (musculin)
- MTHFR (methylenetetrahydrofolate reductase)
- MTOR (mechanistic target of rapamycin kinase)
- MTX1 (metaxin 1)
- MX1 (MX dynamin like GTPase 1)
- NODAL (nodal growth differentiation factor)
- NPC1 (NPC intracellular cholesterol transporter 1)
- NPC2 (NPC intracellular cholesterol transporter 2)
- NUCLEOLIN (nucleolin multifunctional protein)
- OGT (O-linked N-acetylglucosamine (GlcNAc) transferase)
- PAH (phenylalanine hydroxylase)
- PALM (paralemmin)
- PGD (phosphogluconate dehydrogenase)
- PINK1 (PTEN induced kinase 1)
- PKLR (pyruvate kinase L/R)
- POLE (DNA polymerase epsilon, catalytic subunit)
- POLL (DNA polymerase lambda)
- PRKN (parkin RBR E3 ubiquitin protein ligase)
- PSAP (prosaposin)
- PTEN (phosphatase and tensin homolog)
- RAN (RAN, member RAS oncogene family)
- RHO (rhodopsin)
- RYR1 (ryanodine receptor 1)
- RYR2 (ryanodine receptor 2)
- RYR3 (ryanodine receptor 3)
- SCARB2 (scavenger receptor class B member 2)
- SCD (stearoyl-CoA desaturase)
- SMPD1 (sphingomyelin phosphodiesterase 1)
- SNCA (synuclein alpha)
- SP2 (Sp2 transcription factor)
- TAT (tyrosine aminotransferase)
- TFEB (transcription factor EB)
- TG (thyroglobulin)
- TGFB1 (transforming growth factor beta 1)
- TLE5 (TLE family member 5, transcriptional modulator)
- TNF (tumor necrosis factor)
- UGCG (UDP-glucose ceramide glucosyltransferase)
- VDR (vitamin D receptor)
- VWF (von Willebrand factor)

Set: Gaucher disease
